Pulpitis
Homo sapiens, Harmonizome dataset DisGeNET Gene-Disease Associations

Link: https://www.disgenet.org/browser/0/1/0/C0034103
Set type: disease
Association: gene-disease associations curated from genetic association studies
Measurement: genetic association by data aggregation from genome-wide association and other genetic association studies

Genes (42):
AGER, AIM2, ASH1L, BGLAP, CMKLR1, CTNNB1, CXCL10, CXCL12, CXCR4, DEFB1, DMP1, EBI3, FGF2, FOXO3, GATA4, H2AX, HMGB1, IFNG, IL17A, IL18R1, IL1B, IL1R1, IL6R, IST1, KBTBD7,
MMP14, MMP9, MPO, MTDH, NLRP3, PDLIM7, SATB2, SIRT6, TFPI, TLR2, TLR4, TNF, TRPV1, VEGFA, WNT4, WNT5A, XRCC6
